Organism: Homo sapiens
Source: miEAA, miRTarBase mature

microRNAs (4):
- hsa-miR-21-5p
- hsa-miR-25-3p
- hsa-miR-30b-5p
- hsa-miR-155-5p

microRNA set: TSHZ3
